Gene set: PMC2770326__F2
Species: Homo sapiens
Database: Harmonizome dataset PFOCR Pathway Figure Associations 2024
Description: Mammalian sialic acid metabolism (Pathway Figure Optical Character Recognition, )
Study: PMC2770326
Link: https://pfocr.wikipathways.org/figures/PMC2770326__F2.html
Set type: pathway
Association: protein-pathway associations extracted from figures in published literature
Measurement: association by literature curation

Genes (29):
- KL (klotho)
- GNPNAT1 (glucosamine-phosphate N-acetyltransferase 1)
- NANS (N-acetylneuraminate synthase)
- ST3GAL1 (ST3 beta-galactoside alpha-2,3-sialyltransferase 1)
- ST6GALNAC4 (ST6 N-acetylgalactosaminide alpha-2,6-sialyltransferase 4)
- ST8SIA3 (ST8 alpha-N-acetyl-neuraminide alpha-2,8-sialyltransferase 3)
- ST3GAL3 (ST3 beta-galactoside alpha-2,3-sialyltransferase 3)
- ST8SIA1 (ST8 alpha-N-acetyl-neuraminide alpha-2,8-sialyltransferase 1)
- ST6GALNAC5 (ST6 N-acetylgalactosaminide alpha-2,6-sialyltransferase 5)
- NEU2 (neuraminidase 2)
- NEU3 (neuraminidase 3)
- ST6GAL1 (ST6 beta-galactoside alpha-2,6-sialyltransferase 1)
- PGM3 (phosphoglucomutase 3)
- ST6GAL2 (ST6 beta-galactoside alpha-2,6-sialyltransferase 2)
- ST8SIA4 (ST8 alpha-N-acetyl-neuraminide alpha-2,8-sialyltransferase 4)
- ST6GALNAC3 (ST6 N-acetylgalactosaminide alpha-2,6-sialyltransferase 3)
- CMAS (cytidine monophosphate N-acetylneuraminic acid synthetase)
- ST8SIA6 (ST8 alpha-N-acetyl-neuraminide alpha-2,8-sialyltransferase 6)
- ST3GAL2 (ST3 beta-galactoside alpha-2,3-sialyltransferase 2)
- UAP1 (UDP-N-acetylglucosamine pyrophosphorylase 1)
- ST3GAL6 (ST3 beta-galactoside alpha-2,3-sialyltransferase 6)
- GNE (glucosamine (UDP-N-acetyl)-2-epimerase/N-acetylmannosamine kinase)
- NANP (N-acetylneuraminic acid phosphatase)
- ST6GALNAC2 (ST6 N-acetylgalactosaminide alpha-2,6-sialyltransferase 2)
- ST8SIA5 (ST8 alpha-N-acetyl-neuraminide alpha-2,8-sialyltransferase 5)
- ST8SIA2 (ST8 alpha-N-acetyl-neuraminide alpha-2,8-sialyltransferase 2)
- ST3GAL4 (ST3 beta-galactoside alpha-2,3-sialyltransferase 4)
- NEU4 (neuraminidase 4)
- NEU1 (neuraminidase 1)
